Organism: Gallus gallus
Source: Gene Ontology annotations
Aspect: biological process
Evidence codes: IBA biological aspect of ancestor; IEA electronic annotation

Genes annotated directly (1):
- NAT10 (N-acetyltransferase 10): involved in, IBA; IEA

GO term: tRNA acetylation
The modification of tRNA structure by addition of an acetyl group to tRNA. An acetyl group is CH3CO-, derived from acetic [ethanoic] acid.
Identifier: GO:0051391
Parent terms: is a tRNA modification; is a RNA acetylation
